chelerythrine
Homo sapiens, Harmonizome dataset CTD Gene-Chemical Interactions

A benzophenanthridine alkaloid isolated from the root of Zanthoxylum simulans, Chelidonium majus L., and other Papaveraceae. (Chemical Entities of Biological Interest Ontology, CHEBI_78373)

Link: http://ctdbase.org/detail.go?type=chem&acc=C016299
Set type: chemical
Association: gene-chemical associations by manual literature curation
Measurement: association by literature curation

Genes (37):
- SLC5A6 (solute carrier family 5 member 6)
- MAPK3 (mitogen-activated protein kinase 3)
- KCND3 (potassium voltage-gated channel subfamily D member 3)
- BCL2 (BCL2 apoptosis regulator)
- TNNI3 (troponin I3, cardiac type)
- BAX (BCL2 associated X, apoptosis regulator)
- MPO (myeloperoxidase)
- TRPV1 (transient receptor potential cation channel subfamily V member 1)
- CALCA (calcitonin related polypeptide alpha)
- IL6 (interleukin 6)
- TNF (tumor necrosis factor)
- GPT (glutamic--pyruvic transaminase)
- CYP1A1 (cytochrome P450 family 1 subfamily A member 1)
- CXCL8 (C-X-C motif chemokine ligand 8)
- AHR (aryl hydrocarbon receptor)
- CASR (calcium sensing receptor)
- MMP9 (matrix metallopeptidase 9)
- STAT5A (signal transducer and activator of transcription 5A)
- HSPD1 (heat shock protein family D (Hsp60) member 1)
- TNNT2 (troponin T2, cardiac type)
- PRKCA (protein kinase C alpha)
- ABCB11 (ATP binding cassette subfamily B member 11)
- G6PD (glucose-6-phosphate dehydrogenase)
- CFTR (CF transmembrane conductance regulator)
- IGF1 (insulin like growth factor 1)
- SLC1A1 (solute carrier family 1 member 1)
- TJP1 (tight junction protein 1)
- FN1 (fibronectin 1)
- HSPA1A (heat shock protein family A (Hsp70) member 1A)
- RELA (RELA proto-oncogene, NF-kB subunit)
- CASP9 (caspase 9)
- PRKCE (protein kinase C epsilon)
- EGF (epidermal growth factor)
- MAPK1 (mitogen-activated protein kinase 1)
- JAK2 (Janus kinase 2)
- CYP1B1 (cytochrome P450 family 1 subfamily B member 1)
- CASP3 (caspase 3)
